# mating type switching

Organism: Candida albicans SC5314
Source: Gene Ontology annotations
Aspect: biological process
Evidence codes: IEA electronic annotation; IGI genetic interaction

The conversion of a single-cell organism from one mating type to another by the precise replacement of a DNA sequence at the expressed mating type locus with a copy of a sequence from a donor locus.

Genes annotated directly (4):
- BRG1 (GATA-type transcription factor BRG1): acts upstream of or within, IGI PMID:37811798
- RFX2 (Rfx2p): acts upstream of or within, IGI PMID:37811798
- SFL2 (Sfl2p): acts upstream of or within, IGI PMID:37811798
- UME6 (Zn(II)2Cys6 transcription factor UME6): acts upstream of or within, IGI PMID:37811798

Genes annotated directly: acts upstream of or within, IEA (4):
- RAD1 (ssDNA endodeoxyribonuclease)
- RAD10 (Rad10p)
- RAD51 (recombinase)
- RAD52 (recombinase)

Further genes annotated to more specific terms (6):
CAALFM_C105800CA MSH2 MSH3 POL1 RAD50 YBL053

Identifier: GO:0007533
Parent terms: is a mating type determination; is a reproductive process in single-celled organism
Child terms with annotated genes: gene conversion at mating-type locus (8); mating-type locus imprinting (1)
